Organism: Drosophila melanogaster
Source: Alliance of Genome Resources curated wild-type expression

Genes expressed here (3):
- mtSSB (mitochondrial single stranded DNA-binding protein): (larval stage, immunohistochemistry) PMID:1460464
- nau (nautilus): (embryonic stage 16, in situ reporter) PMID:1902570; (embryonic stage 15, immunohistochemistry) PMID:1902570; 6 more
- Tl (Toll): (embryonic stage, in situ reporter) PMID:1505024

Structure: muscle cell of abdominal 7 ventral oblique muscle 5
Any muscle cell (FBbt:00005074) that is part of some abdominal 7 ventral oblique muscle 5 (FBbt:00058734).
Identifier: FBbt:00000931
Synonyms: A7 VO5 cell
Parent terms: is a muscle cell of ventral oblique muscle 5; part of abdominal 7 ventral oblique muscle 5
